Organism: Rattus norvegicus
Source: Gene Ontology annotations
Aspect: molecular function
Evidence codes: IBA biological aspect of ancestor; IEA electronic annotation; ISO sequence orthology

Genes annotated directly (5):
- Apoa1 (apolipoprotein A1): enables, IBA; ISO
- Apoa2 (apolipoprotein A2): enables, ISO
- Apoa4 (apolipoprotein A4): enables, IBA; IEA; ISO
- Apoa5 (apolipoprotein A5): enables, IBA
- Apoe (apolipoprotein E): enables, IBA; ISO

GO term: phosphatidylcholine-sterol O-acyltransferase activator activity
Binds to and increases the activity of phosphatidylcholine-sterol O-acyltransferase.
Identifier: GO:0060228
Parent terms: is a enzyme activator activity
